# Glial MO3.13 PDB:200051 oligodend acute

Organism: Homo sapiens
Source: Enrichr library ProteomicsDB 2020
Set type: proteins with high abundance in a cell line or tissue by mass spectrometry
Resource: https://www.proteomicsdb.org/

Genes (286):
ACTBL2, ADAT1, AHDC1, ALDH1A2, ALKBH4, ALKBH7, ANKRD40, ANKRD46, ARG2, ARHGAP39, ARID4A, ARMC5, ASH1L, ASPDH, ASXL2, BARD1, BCOR, BDH2, CALR, CASZ1, CBFA2T2, CBS, CCDC127, CCDC134, CCND3,
CCT2, CCT3, CD276, CDK4, CDK6, CHN1, CHST14, CLIC1, CNRIP1, COL14A1, COL18A1, COLGALT1, CREG1, CRIP2, CRTAP, CSE1L, CSPP1, CSTF1, CTBP1, CTHRC1, DBN1, DDAH1, DDAH2, DDX5, DHPS,
DMD, DNAJB5, DNAJC5, DPYSL4, DSC1, DSG1, DYNC2H1, EDEM3, EFEMP1, EIF3F, EIF5A, ELAVL1, ENG, ENO3, EPB41L3, EPC1, EPDR1, EVI5, EXOSC3, EXOSC4, EXOSC5, EXOSC7, EXTL2, FAAP100, FAF2,
FAM168A, FBLL1, FBXL12, FBXO11, FCER1G, FLG2, FSCN1, FUBP3, GALNS, GAMT, GATAD1, GEMIN2, GEMIN7, GLRX3, GPX7, GTF2IRD1, HIGD1A, HIGD2A, HNRNPA2B1, HNRNPA3, HNRNPC, HNRNPD, HNRNPH1, HNRNPK, HNRNPL,
HNRNPM, HNRNPU, HOMER3, HRNR, HSP90AA5P, HSP90B1, IGF2, IGF2BP1, IGF2BP2, IGFBP2, ILF2, IMPDH2, INA, ITGB8, KANK2, KCTD12, KCTD15, KDM6A, KHSRP, KIDINS220, KIF14, KLC4, KPNA3, KPNA4, KRT1,
KRT10, KRT14, KRT2, KRT9, LAMB1, LARP6, LATS1, LDB1, LIN28B, LIX1L, LMTK2, LOXL3, LUM, LYST, MAGOHB, MANSC1, MAP2K1, MAPK15, MAPRE1, MAT2A, MATR3, MBP, MEST, MMACHC, MMADHC,
MPG, MPV17L2, MRPL23, MSI1, MTX2, MXRA7, NAT14, NCAM1, NDEL1, NDRG3, NEB, NES, NME6, NONO, NSMCE2, NUDT14, NUDT21, NXT1, P3H1, P3H2, P3H4, P4HA1, PABPN1, PARVA, PCBP1,
PCBP2, PDF, PDIA6, PDLIM3, PGLS, PHB1, PHB2, PHF12, PHF21A, PLOD1, PLXNA2, PMM1, PNMA1, POLI, POP1, POP7, PPM1F, PPP1CB, PPT2, PRDX6, PRPF39, PSMA1, PSMB3, PSMC3IP, PSMC4,
PSMD11, PSPH, PSRC1, PTBP1, PTBP2, PURA, PURB, PXMP2, PYGM, QPRT, QTRT1, RAP1GDS1, RBBP4, RBM14, RBM4, RBM4B, RBMS1, RCC1, RCN1, RCN2, RCN3, REST, RGL2, RING1, RMI2,
RPLP0, RPRD1A, RPSA, RUVBL1, SCRN1, SENP6, SEPTIN11, SEPTIN2, SERBP1, SERPINH1, SFXN1, SH3BP5, SHROOM3, SIK2, SIX4, SLC25A24, SLC25A29, SMUG1, SNX14, SPRY4, SREBF2, SRSF1, SRSF3, SRSF9, STARD13,
STXBP4, SUMF1, SUPT3H, TARDBP, TBX3, TGM3, THAP11, THOC6, TNRC18, TNRC6C, TP53, TPCN1, TRA2B, TRERF1, TRIM72, TRPT1, TSEN34, TSPYL5, TTC13, TTC21B, TTC28, TUBA4A, TUBB, TUFM, TUSC2,
TYMS, UQCRC1, UROD, USP40, VIM, VPS4A, WWTR1, ZBTB2, ZC3HAV1L, ZNF207, ZNF428
